Organism: Mus musculus
Source: miEAA, NPInter mature

microRNAs (5):
mmu-miR-5129-3p, mmu-miR-874-3p, mmu-miR-379-5p, mmu-miR-1193-3p, mmu-miR-339-5p

microRNA set: NONMMUG031606
